EIF3K (Homo sapiens): relations recorded in curated interaction databases

EIF3K interacts with ACTB (IntAct) [PMID 15047060]; ANGEL1 (BioGRID) [PMID 24981860]; ANXA1 (IntAct) [PMID 15047060]; ANXA2 (IntAct) [PMID 15047060]; ANXA6 (IntAct) [PMID 15047060]; APEX1 (BioGRID) [PMID 28986522]; ARHGAP17 (BioGRID) [PMID 35271311]; ARPC4 (IntAct/BioGRID) [PMID 27173435]; ATF1 (BioGRID) [PMID 35271311]; ATG13 (BioGRID) [PMID 35271311]; ATG4B (BioGRID) [PMID 35271311]; ATP5F1A (IntAct) [PMID 15047060]; AURKA (BioGRID) [PMID 32989298]; BAP1 (BioGRID) [PMID 35446349]; BMI1 (IntAct/BioGRID) [PMID 34316702]; BRD2 (BioGRID) [PMID 36736316]; CALM1 (BioGRID) [PMID 35271311]; CALM2 (BioGRID) [PMID 35271311]; CALM3 (BioGRID) [PMID 35271311]; CAPRIN1 (BioGRID) [PMID 35271311]; CAPZB (BioGRID) [PMID 35271311]; CCND3 (IntAct/BioGRID/HPRD) [PMID 15327989, 21988832]; CCNF (BioGRID) [PMID 33729478, 36114006]; CD4 (IntAct) [PMID 15047060]; CD74 (IntAct/BioGRID) [PMID 30833792].
EIF3K interacts with CD81 (BioGRID) [PMID 23463506]; CDC34 (IntAct) [PMID 19549727]; CFDP1 (BioGRID) [PMID 35831314]; CFTR (IntAct/BioGRID) [PMID 26618866, 29924966, 36012204]; CHMP4C (BioGRID) [PMID 31586073]; CLEC14A (BioGRID) [PMID 23979707]; COPS5 (BioGRID) [PMID 31950832]; CSNK2A1 (BioGRID) [PMID 35271311, 36736316]; CSNK2A2 (BioGRID) [PMID 36736316]; CSNK2A3 (BioGRID) [PMID 36736316]; CTCF (BioGRID) [PMID 35271311]; CUL3 (BioGRID) [PMID 35563538]; CYLD (BioGRID) [PMID 27591049]; DAXX (BioGRID) [PMID 35831314]; DDX1 (BioGRID) [PMID 22863883]; DDX21 (BioGRID) [PMID 35271311]; DDX3X (IntAct/BioGRID) [PMID 15047060, 18628297, 35831314]; DDX5 (IntAct) [PMID 15047060]; DDX6 (BioGRID) [PMID 35271311]; DDX60 (IntAct/BioGRID) [PMID 30833792]; DEPTOR (BioGRID) [PMID 35216969]; DHRS2 (IntAct) [PMID 15047060]; DIMT1 (BioGRID) [PMID 22863883]; DLD (IntAct/BioGRID) [PMID 29128334]; DNAJC2 (BioGRID) [PMID 35271311].
EIF3K interacts with DNALI1 (IntAct/BioGRID) [PMID 27173435, 32814053]; DRG1 (BioGRID) [PMID 35271311]; DYNC1H1 (BioGRID) [PMID 22863883]; DYNC1I2 (BioGRID) [PMID 22863883]; DYNC1LI2 (BioGRID) [PMID 22863883]; DYRK3 (IntAct/BioGRID) [PMID 32707033]; E2F4 (BioGRID) [PMID 35253629]; EEF1B2 (IntAct) [PMID 15047060]; EFTUD2 (BioGRID) [PMID 28515276]; EGFR (BioGRID) [PMID 24797263]; EIF1B (IntAct/BioGRID) [PMID 17353931]; EIF2A (BioGRID) [PMID 22863883]; EIF2B2 (BioGRID) [PMID 22863883]; EIF2B5 (BioGRID) [PMID 26344197]; EIF2S3 (BioGRID) [PMID 35271311]; EIF3A (IntAct/DIP/BioGRID/HPRD) [PMID 14519125, 17353931, 18599441, 22863883, 22939629, 23623729 and 4 more]; EIF3B (IntAct/DIP/BioGRID/HPRD) [PMID 14519125, 15047060, 18599441, 18628297, 22939629, 24981860 and 3 more]; EIF3C (IntAct/DIP/BioGRID/HPRD) [PMID 14519125, 15047060, 18599441, 22863883, 22939629, 23623729 and 4 more]; EIF3CL (BioGRID) [PMID 26344197]; EIF3D (IntAct/DIP/BioGRID/HPRD) [PMID 14519125, 15047060, 18599441, 22190034, 22863883, 22939629 and 5 more]; EIF3E (IntAct/DIP/BioGRID/HPRD) [PMID 14519125, 15047060, 17403899, 18599441, 19748344, 22863883 and 9 more]; EIF3F (IntAct/DIP/BioGRID/HPRD) [PMID 14519125, 18599441, 19615732, 22939629, 23623729, 24981860 and 5 more]; EIF3G (IntAct/DIP/BioGRID/HPRD) [PMID 14519125, 18599441, 22939629, 24981860, 26344197, 33961781 and 2 more]; EIF3H (IntAct/DIP/BioGRID/HPRD) [PMID 14519125, 18599441, 19615732, 22939629, 23623729, 24981860 and 6 more]; EIF3I (IntAct/DIP/BioGRID/HPRD) [PMID 14519125, 15047060, 18599441, 22939629, 24981860, 26186194 and 4 more].
EIF3K interacts with EIF3J (IntAct/DIP/BioGRID/HPRD) [PMID 14519125, 18599441, 23623729, 35271311, 35831314]; EIF3L (IntAct/DIP/BioGRID/HPRD) [PMID 16189514, 18599441, 19748344, 21516116, 22863883, 22939629 and 9 more]; EIF3M (IntAct/DIP/BioGRID) [PMID 15047060, 17403899, 18599441, 22939629, 23623729, 24981860 and 6 more]; EIF4A2 (IntAct/BioGRID) [PMID 15047060, 17353931, 24981860, 29395067]; EIF4B (BioGRID) [PMID 29228324]; EIF4E (IntAct/BioGRID) [PMID 24981860]; EIF4EBP1 (BioGRID) [PMID 24981860]; EIF4EBP2 (BioGRID) [PMID 24981860]; EIF4ENIF1 (BioGRID) [PMID 24981860]; EIF4G1 (BioGRID) [PMID 24248602, 24981860]; EIF4G3 (BioGRID) [PMID 24981860]; EIF5 (BioGRID) [PMID 35271311]; EIF6 (IntAct) [PMID 17353931]; EMC9 (BioGRID) [PMID 35271311]; ENO1 (IntAct) [PMID 15047060]; ENY2 (BioGRID) [PMID 35271311]; ERCC8 (BioGRID) [PMID 34581821]; ESR1 (IntAct/BioGRID) [PMID 31527615]; ESR2 (BioGRID) [PMID 29509190]; EZH2 (BioGRID) [PMID 27634302]; FARSB (IntAct) [PMID 15047060]; FAS (BioGRID) [PMID 34917906]; FMR1 (IntAct) [PMID 32525608]; FN1 (IntAct/BioGRID) [PMID 19738201]; FTSJ1 (IntAct) [PMID 17353931].
EIF3K interacts with FUS (BioGRID) [PMID 35271311]; FZR1 (BioGRID) [PMID 33306668]; G3BP1 (BioGRID) [PMID 26777405]; G3BP2 (BioGRID) [PMID 35271311]; GAPDH (IntAct) [PMID 15047060]; GNAI2 (IntAct) [PMID 15047060]; GSN (IntAct/BioGRID) [PMID 27173435]; GSPT1 (BioGRID) [PMID 35271311]; H2BC10 (IntAct) [PMID 15047060]; H2BC4 (IntAct) [PMID 15047060]; H2BC6 (IntAct) [PMID 15047060]; H2BC7 (IntAct) [PMID 15047060]; H2BC8 (IntAct) [PMID 15047060]; HERC2 (IntAct/BioGRID) [PMID 25476789, 29426014, 30279242]; HEXIM1 (BioGRID) [PMID 29845934]; HMGB2 (BioGRID) [PMID 35271311]; HNF4A (BIND) [PMID 14988562]; HNRNPA1 (IntAct) [PMID 15047060]; HNRNPA2B1 (IntAct) [PMID 15047060]; HNRNPD (IntAct/BioGRID) [PMID 15047060, 22863883]; HNRNPH1 (IntAct) [PMID 15047060]; HSP90AA1 (IntAct) [PMID 15047060]; HSP90AB1 (IntAct) [PMID 15047060]; HSPA8 (IntAct) [PMID 15047060]; HSPD1 (IntAct) [PMID 15047060].
EIF3K interacts with ICAM1 (BioGRID) [PMID 23463506]; IFI16 (BioGRID) [PMID 25693804]; IGSF8 (BioGRID) [PMID 23463506]; ITGA4 (BioGRID) [PMID 22623428]; KLF11 (IntAct) [PMID 32814053]; KPNB1 (IntAct) [PMID 15047060]; L1TD1 (IntAct) [PMID 25702638]; LARP1 (BioGRID) [PMID 22863883]; LCK (IntAct) [PMID 15047060]; LRPPRC (IntAct) [PMID 15047060]; LRRK2 (IntAct) [PMID 31046837]; MAP2 (BioGRID) [PMID 22863883]; MAPT (IntAct) [PMID 35063084]; MAX (BIND) [PMID 12808131]; METAP2 (BioGRID) [PMID 35271311]; METTL18 (BioGRID) [PMID 23349634]; MME (IntAct) [PMID 15047060]; MMS19 (BioGRID) [PMID 22678362]; MYC (BIND) [PMID 12808131]; MYL12A (IntAct) [PMID 15047060]; MYL6 (IntAct) [PMID 15047060]; NAP1L1 (BioGRID) [PMID 35831314]; NCAPH (BioGRID) [PMID 35271311]; NCL (IntAct) [PMID 15047060]; NFX1 (BioGRID) [PMID 31059266].
EIF3K interacts with NPM1 (IntAct/BioGRID) [PMID 15047060, 35271311]; NR2C2 (BioGRID) [PMID 30463901]; NUDCD2 (BioGRID) [PMID 32665550]; ODF2 (IntAct) [PMID 35709258]; P2RY6 (IntAct/BioGRID) [PMID 30833792]; PA2G4 (BioGRID) [PMID 22863883]; PDCD4 (BioGRID) [PMID 35271311]; PDZD8 (BioGRID) [PMID 35271311]; PFN2 (IntAct/BioGRID) [PMID 27173435]; PHB1 (IntAct) [PMID 15047060]; PIP4K2A (BioGRID) [PMID 35271311]; PLEKHA4 (BioGRID) [PMID 31091453]; PML (BioGRID) [PMID 24036361]; PRKAB1 (IntAct) [PMID 17353931]; PRKN (BioGRID) [PMID 35256949]; PRPF8 (BioGRID) [PMID 28515276]; PRUNE2 (BioGRID) [PMID 22863883]; PSMD12 (BioGRID) [PMID 35271311]; PSPC1 (BioGRID) [PMID 35271311]; PTPRN (BioGRID) [PMID 27432908]; RAB5A (IntAct/BioGRID) [PMID 31980649]; RACK1 (IntAct/BioGRID) [PMID 15047060, 22863883, 35271311]; RAF1 (IntAct) [PMID 37045861]; RAN (IntAct) [PMID 15047060]; RARA (BioGRID) [PMID 35271311].
EIF3K interacts with RBM39 (BioGRID) [PMID 35271311]; RBM42 (BioGRID) [PMID 35271311]; RBM8A (BioGRID) [PMID 35271311]; RECQL4 (BioGRID) [PMID 29229926]; RPL11 (IntAct/BioGRID) [PMID 15047060, 35271311]; RPL18 (IntAct) [PMID 15047060]; RPL22 (IntAct) [PMID 15047060]; RPL4 (BioGRID) [PMID 35271311]; RPL5 (BioGRID) [PMID 35271311]; RPL7 (IntAct) [PMID 15047060]; RPL7A (IntAct) [PMID 15047060]; RPLP0 (IntAct) [PMID 15047060]; RPLP1 (IntAct) [PMID 15047060]; RPS10 (IntAct/BioGRID) [PMID 15047060, 22863883]; RPS12 (IntAct) [PMID 15047060]; RPS13 (IntAct) [PMID 15047060]; RPS16 (BioGRID) [PMID 35271311]; RPS18 (IntAct) [PMID 15047060]; RPS19 (IntAct) [PMID 15047060]; RPS24 (IntAct) [PMID 15047060]; RPS26 (BioGRID) [PMID 22863883]; RPS3A (IntAct) [PMID 15047060]; RPS4X (IntAct) [PMID 15047060]; RPS7 (IntAct) [PMID 15047060]; RPS8 (IntAct) [PMID 15047060].
EIF3K interacts with RPS9 (IntAct) [PMID 15047060]; RPSA (IntAct) [PMID 15047060]; SEC61B (BioGRID) [PMID 34079125, 35271311]; SPP1 (BioGRID) [PMID 22779921]; SRP19 (BioGRID) [PMID 35271311]; SRP68 (BioGRID) [PMID 35271311]; SRP72 (BioGRID) [PMID 35271311]; SRP9 (BioGRID) [PMID 35271311]; SSB (BioGRID) [PMID 35271311]; SSRP1 (IntAct) [PMID 15047060]; STK17A (BioGRID) [PMID 36736316]; STK17B (BioGRID) [PMID 36736316]; TAF1 (BIND) [PMID 12808131]; TAGLN (IntAct) [PMID 32774160]; TANK (IntAct/BioGRID) [PMID 30561431]; TNFSF13B (IntAct/BioGRID) [PMID 30833792]; TNIP2 (IntAct/BioGRID) [PMID 30561431]; TNPO1 (IntAct) [PMID 15047060]; TOP1 (BioGRID) [PMID 35271311]; TPT1 (IntAct) [PMID 27607350]; TRAF6 (IntAct) [PMID 17353931]; TRIM67 (BioGRID) [PMID 36215168]; TRIOBP (BioGRID) [PMID 35271311]; TUBA1A (IntAct) [PMID 15047060]; TUBB (IntAct) [PMID 15047060].
EIF3K interacts with UBB (IntAct) [PMID 15047060]; UBE2M (BioGRID) [PMID 28581483]; UBE2O (BioGRID) [PMID 36273042]; UFL1 (BioGRID) [PMID 32807901]; UTP15 (BioGRID) [PMID 26344197]; VAPA (IntAct/BioGRID) [PMID 26496610]; VCAM1 (IntAct) [PMID 22623428]; VCP (BioGRID) [PMID 29540532]; VDAC1 (IntAct) [PMID 15047060]; VDAC2 (IntAct) [PMID 15047060]; VDAC3 (IntAct) [PMID 15047060]; VHL (IntAct) [PMID 17353931]; VIM (IntAct) [PMID 15047060]; VIRMA (BioGRID) [PMID 29507755]; WNK1 (BioGRID) [PMID 22863883]; WWP2 (BioGRID) [PMID 31048545]; YBX1 (IntAct/BioGRID) [PMID 15047060, 22863883]; ZNF598 (BioGRID) [PMID 28685749]; ZRANB1 (BioGRID) [PMID 35944360].
EIF3K is in a complex with EIF3A (IntAct/CORUM) [PMID 14519125, 14681455, 16920360, 17322308]; EIF3B (IntAct/CORUM) [PMID 14519125, 14681455, 16920360, 17322308]; EIF3C (IntAct/CORUM) [PMID 14519125, 14681455, 16920360, 17322308]; EIF3D (IntAct/CORUM) [PMID 14519125, 14681455, 16920360, 17322308]; EIF3E (IntAct/CORUM) [PMID 14519125, 14681455, 16920360, 17322308]; EIF3F (IntAct/CORUM) [PMID 14519125, 14681455, 16920360, 17322308]; EIF3G (IntAct/CORUM) [PMID 14519125, 14681455, 16920360, 17322308]; EIF3H (IntAct/CORUM) [PMID 14519125, 14681455, 16920360, 17322308]; EIF3I (IntAct/CORUM) [PMID 14519125, 14681455, 16920360, 17322308]; EIF3J (IntAct/CORUM) [PMID 14519125, 14681455, 16920360, 17322308]; EIF3L (IntAct/CORUM) [PMID 14519125, 14681455, 16920360, 17322308]; EIF3M (IntAct/CORUM) [PMID 14681455, 16920360, 17322308].